Set: PMC2650609__F6
Species: Homo sapiens
Database: Harmonizome dataset PFOCR Pathway Figure Associations 2023
Description: Top network of upregulated genes in quadriceps muscles of COPD patients, compared with control subjects (Pathway Figure Optical Character Recognition, )
Study: PMC2650609
Link: https://pfocr.wikipathways.org/figures/PMC2650609__F6.html
Set type: pathway

Genes (10):
- ALDH2 (aldehyde dehydrogenase 2 family member)
- FHL3 (four and a half LIM domains 3)
- FOXO1 (forkhead box O1)
- FOXO3 (forkhead box O3)
- GSN (gelsolin)
- KLF9 (KLF transcription factor 9)
- SH3BP5 (SH3 domain binding protein 5)
- SLC16A3 (solute carrier family 16 member 3)
- UCP2 (uncoupling protein 2)
- VIM (vimentin)
